Organism: Rattus norvegicus
Source: miEAA, GO Annotations indirect mature

microRNAs (2):
- rno-miR-98-5p
- rno-miR-203a-3p

microRNA set: negative regulation of intrinsic apoptotic signaling pathway in response to DNA damage (GO:1902230)
